# endolysosome (GO:0036019)

Organism: Mus musculus
Source: miEAA, GO Annotations indirect mature

microRNAs (21):
- mmu-miR-1187
- mmu-miR-1198-5p
- mmu-miR-15a-5p
- mmu-miR-297b-3p
- mmu-miR-329-3p
- mmu-miR-362-3p
- mmu-miR-466a-3p
- mmu-miR-466a-5p
- mmu-miR-466d-3p
- mmu-miR-466d-5p
- mmu-miR-466e-3p
- mmu-miR-466e-5p
- mmu-miR-466i-3p
- mmu-miR-466i-5p
- mmu-miR-466k
- mmu-miR-466l-5p
- mmu-miR-466p-5p
- mmu-miR-467f
- mmu-miR-467g
- mmu-miR-511-3p
- mmu-miR-669f-3p
